# pyridoxine 5'-phosphate synthase activity

Organism: Escherichia coli K-12
Source: Gene Ontology annotations
Aspect: molecular function
Evidence codes: IBA biological aspect of ancestor; IDA direct assay; IEA electronic annotation

Catalysis of the reaction: 1-deoxy-D-xylulose 5-phosphate + 3-amino-2-oxopropyl phosphate = 2 H2O + H+ + phosphate + pyridoxine 5'-phosphate.

Genes annotated directly (1):
- pdxJ (pyridoxine 5'-phosphate synthase): enables, IDA PMID:10225425; IEA; IBA

Identifier: GO:0033856
Parent terms: is a transferase activity, transferring nitrogenous groups
